# Malnutrition

Organism: Homo sapiens
Source: Enrichr library DisGeNET
Set type: genes associated with a disease
Resource: https://www.disgenet.org

Genes (224):
PRH2, AHSG, IL17D, IL1A, IGF1, GSTK1, CD36, CXCL12, CFH, SAA1, GCH1, DNAH8, LIPA, DIABLO, APOB, SOD1, GCG, HCRT, VWF, NTRK2, LEPR, HNF4A, SAR1B, MARS2, ZFP36,
CXCR4, MAOB, DDB2, POLG, FH, NR1H2, TLR3, ADIPOQ, SLC7A7, APOC2, SOX13, KRAS, ABITRAM, ADAMTS13, MACROH2A1, IFNG, IGFALS, OGG1, NLRC5, KL, ERCC4, LCN2, SLCO2A1, CHRNE, BRCA1,
SLC6A8, ACAT1, ABCA3, CYP2B6, LCT, HTT, CCL21, ALDOB, PTPRZ1, TLR2, GALT, PEX10, MORF4, PC, PGBD3, RFXAP, IL6, FGF21, PYY, DNMT3B, IL1B, SCARA3, HPSE2, SEC14L2, NKX2-1,
GAD2, ELN, REG1B, ALB, HPGDS, FLNB, SLC39A8, HIF1A, SLC22A3, GAMT, PON1, RRN3, MYO5B, RNF34, CEP19, CEL, CRP, MBL2, GRK5, MITF, GLB1, CDA, QARS, TH, ACSBG1,
SMARCA1, IL18, CES3, BLVRB, SECISBP2, DOCK8, HBB, MAOA, LEPROTL1, IL12RB1, PRPS1, FCN2, USO1, SLC2A4, RAPH1, SMS, INSR, AP4M1, RHOF, CD151, ICAM1, IL10, IL21, FAS, ARRB2,
MOB1B, STAT5A, SLC16A2, PIGR, SMPD1, TP63, GP6, MTOR, IGFBP3, TYMP, IL17C, GRPR, ATG9A, IL2, PREX1, SERPINA1, AKT1, RHOBTB3, H19, IGF1R, DOT1L, ACE, SGMS2, HDL3, F11,
PLG, ABCB4, IGF2BP2, LPAR2, DRD2, IL22, HLA-C, SLC2A1, TPI1, STAT1, SERPINE1, OGA, TNF, CETN2, C2, PKLR, EIF2AK2, STAT5B, LEPROT, TNFRSF1A, ROS1, TAP1, SERPINC1, LDHA, CA2,
PSEN1, PLAC8, ERCC6, CAT, LPA, HMGB1, LEP, SPHK1, SLCO6A1, MTHFR, CP, NXF1, IGSF1, RETNLB, HMOX1, UTRN, NR3C1, ABCA1, LOC102723407, ZBTB7C, GH1, COX4I2, CFTR, PEX1, CCR7,
COL7A1, CBS, SERPINA13P, WASF3, MOB1A, RGS2, AP4B1, GHR, LIG4, HSD3B1, MTR, MECP2, TTR, APOBEC3B, SIRT1, PAH, APOE, ERCC2, CST3, PLF, GHRL, IL7, TRIM63, POMC
